# regulation of hemopoiesis

Organism: Sus scrofa
Source: Gene Ontology annotations
Aspect: biological process
Evidence codes: IEA electronic annotation; ISS sequence or structural similarity

Any process that modulates the frequency, rate or extent of hemopoiesis.

Genes annotated directly (1):
- PTN (pleiotrophin): involved in, ISS; IEA

Genes annotated directly: involved in, IEA (4):
MPL, MYSM1, NOTCH3, THPO

Further genes annotated to more specific terms (184):
ABCB10 ABL1 ACVR1B ACVR2A ADIPOQ AGER AMBRA1 ANXA1 AP3B1 APCS ASCL2 ATP11C AXL BRD1 BRD2 C1QC CBFB CCL3L1 CCR1 CCR2 CD27 CD4 CD69 CD74 CDC73
CDK6 CLPTM1 CNOT4 CSF1 CSF3 CTLA4 CTNNBIP1 CTR9 DCSTAMP DDRGK1 DUSP10 EEIG1 EP300 ETS1 EVI2B FANCA FBN1 FBXW7 FES FOXJ1 FOXN1 FOXO3 FOXP3 FSTL3 GAS6
GATA1 GATA3 GLI3 GLUL GPR137B GPR55 HAX1 HCLS1 HMGB2 HOXA5 HOXA7 HOXA9 HOXB8 HSF1 HSPA9 IFNB1 IFNG IHH IKZF3 IL12B IL17D IL18 IL2 IL23A IL27
IL29 IL34 IL4 IL4I1 INHBA INPP5D IRF1 ISG15 JAK3 KAT5 KDM1A KLHL25 LAG3 LDB1 LEF1 LEO1 LOC100158069 LOC100520680 LOXL3 LRRC17 LTF MAFB MALT1 MAPK14 MDK
MED1 MEF2C MEIS1 MEIS2 MIMS2 MMP14 MTOR MTURN MYC NFAM1 NFKBIA NFKBIZ NKAP OCSTAMP P4HTM PCID2 PCK1 PITHD1 PLA2G3 POU4F1 POU4F2 PPARGC1B PRELID1 PRKDC PRXL2A
PTK2B QKI RAB7B RAG1 RARA RASGRP1 RBM15 RC3H1 RC3H2 RCOR1 RHEX RHOA RHOH RIPK1 RUNX3 SART1 SCIN SFRP1 SHH SIGLEC15 SMAD7 SOX12 SOX4 SPI1 STAT1
STAT3 STAT5A STAT5B SYK TAL1 TBX21 TCTA TESC TFE3 TGFB1 TLR9 TMEM131L TMEM176A TMEM178A TNF TNFAIP6 TNFRSF11A TNFSF11 TNFSF9 TOX TRAF6 TREM2 TRIB1 TYROBP UBASH3B
VNN1 XBP1 ZBTB1 ZBTB16 ZBTB7B ZC3H8 ZFPM1 ZMIZ1 ZNF16

Identifier: GO:1903706
Synonyms: regulation of blood cell biosynthesis; regulation of blood cell formation; regulation of haemopoiesis; regulation of hematopoiesis
Parent terms: is a regulation of immune system process; is a regulation of cell development; is a regulation of multicellular organismal development
Regulates: regulates hemopoiesis
Child terms with annotated genes: regulation of myeloid cell differentiation (105); regulation of leukocyte differentiation (140); negative regulation of hemopoiesis (53); positive regulation of hemopoiesis (85); regulation of osteoclast development (5)
